ASHR
Caenorhabditis elegans, Alliance of Genome Resources curated wild-type expression

one member of Amphid neurons, single ciliated endings, probably chemo-sensory; project into ring via commissure from ventral ganglion, make diverse synaptic connections in ring neuropil

Identifier: WBbt:0003889
Parent terms: is a lateral ganglion right neuron; is a ASH; is a head neuron; is a embryonic cell; part of amphid right sensillum

Genes expressed here (166):
- arr-1: (Nematoda Life Stage, in situ reporter) PMID:15878875
- arrd-17: (Nematoda Life Stage, in situ reporter) PMID:22300764
- arrd-4: (Nematoda Life Stage, in situ reporter) PMID:15693946; (Nematoda Life Stage, in situ reporter) PMID:33378642
- C33A12.4: (Nematoda Life Stage, in situ reporter) PMID:15693946
- cam-1: (Nematoda Life Stage, in situ reporter) PMID:10556063
- cank-26: (Nematoda Life Stage, in situ reporter) PMID:15693946
- ceh-100: (L4 larva Ce, expression assay) PMID:32814896
- ceh-13: (Nematoda Life Stage, in situ reporter) PMID:23305862
- ceh-21: (L4 larva Ce, in situ reporter) PMID:32814896
- ceh-23 (Homeobox protein ceh-23): (L4 larva Ce, expression assay) PMID:32814896
- ceh-30: (L4 larva Ce, in situ reporter) PMID:32814896
- ceh-38: (L4 larva Ce, in situ reporter) PMID:32814896
- ceh-39: (L4 larva Ce, in situ reporter) PMID:32814896
- ceh-41: (L4 larva Ce, in situ reporter) PMID:32814896
- ceh-44: (L4 larva Ce, expression assay) PMID:32814896
- ceh-48: (L4 larva Ce, in situ reporter) PMID:32814896
- ceh-54 (Homeobox domain-containing protein): (L4 larva Ce, in situ reporter) PMID:32814896
- ceh-58: (L4 larva Ce, expression assay) PMID:32814896
- ceh-74: (L4 larva Ce, in situ reporter) PMID:32814896
- ceh-82: (L4 larva Ce, in situ reporter) PMID:32814896
- ceh-88: (L4 larva Ce, in situ reporter) PMID:32814896
- ceh-89: (L4 larva Ce, expression assay) PMID:32814896
- che-3: (Nematoda Life Stage, in situ reporter) PMID:10790327
- che-7: (adult Ce, in situ reporter) PMID:27459302; (Nematoda Life Stage, in situ reporter) PMID:19621339
- daf-11 (Receptor-type guanylate cyclase daf-11;guanylate cyclase): (Nematoda Life Stage, in situ reporter) PMID:32193370
- daf-2: (Nematoda Life Stage, in situ reporter) PMID:24727120
- daf-25: (Nematoda Life Stage, in situ reporter) PMID:21124868
- dcar-1: (Nematoda Life Stage, in situ reporter) PMID:22090488; (Nematoda Life Stage, in situ reporter) PMID:25086774
- die-1: (Nematoda Life Stage, in situ reporter) PMID:15306811
- dyf-11: (Nematoda Life Stage, in situ reporter) PMID:15693946
- dyf-2: (Nematoda Life Stage, in situ reporter) PMID:16957054
- dyf-3: (Nematoda Life Stage, in situ reporter) PMID:15713455
- eat-4: (Nematoda Life Stage, in situ reporter) PMID:9870947; (Nematoda Life Stage, in situ reporter) PMID:33378642; 1 more
- egl-3: (Nematoda Life Stage, immunohistochemistry) PMID:11717360
- egl-4: (Nematoda Life Stage, in situ reporter) PMID:23874221; (Nematoda Life Stage, in situ reporter) PMID:12571101
- egl-43: (Nematoda Life Stage, immunohistochemistry) PMID:10049362
- exc-7: (newly molted young adult hermaphrodite Ce, expression assay) PMID:32550450
- flp-21: (Nematoda Life Stage, in situ reporter) PMID:28143932; (Nematoda Life Stage, in situ reporter) PMID:14555955; 2 more
- glp-1: (Nematoda Life Stage, in situ reporter) PMID:23305862
- gpa-1: (Nematoda Life Stage, in situ reporter) PMID:33378642; (Nematoda Life Stage, in situ reporter) PMID:10192394
- gpa-11: (Nematoda Life Stage, in situ reporter) PMID:33378642; (Nematoda Life Stage, in situ reporter) PMID:10192394
- gpa-13: (Nematoda Life Stage, in situ reporter) PMID:33378642; (Nematoda Life Stage, in situ reporter) PMID:10192394
- gpa-14: (Nematoda Life Stage, in situ reporter) PMID:10192394
- gpa-15: (Nematoda Life Stage, in situ reporter) PMID:10192394
- gpa-3: (Nematoda Life Stage, in situ reporter) PMID:33378642; (Nematoda Life Stage, in situ reporter) PMID:9055081
- gpa-6: (Nematoda Life Stage, immunohistochemistry) PMID:15342507; (Nematoda Life Stage, in situ reporter) PMID:31320626
- gpc-1: (Nematoda Life Stage, in situ reporter) PMID:33378642; (Nematoda Life Stage, in situ reporter) PMID:11867526
- grk-2: (Nematoda Life Stage, immunohistochemistry) PMID:15157420
- grld-1: (Nematoda Life Stage, in situ reporter) PMID:21037582
- hda-3 (Histone deacetylase): (Nematoda Life Stage, immunohistochemistry) PMID:16525063
- hda-4: (Nematoda Life Stage, in situ reporter) PMID:17170704
- hlh-2: (adult Ce, in situ reporter) PMID:29672507; (larva Ce, in situ reporter) PMID:29672507; 1 more
- ift-81: (Nematoda Life Stage, in situ reporter) PMID:17535250
- ins-1: (Nematoda Life Stage, in situ reporter) PMID:11274053; (Nematoda Life Stage, in situ reporter) PMID:17079685
- inx-19: (Nematoda Life Stage, in situ reporter) PMID:17512411; (Nematoda Life Stage, in situ reporter) PMID:23093425; 1 more
- jbts-14: (Nematoda Life Stage, in situ reporter) PMID:15693946
- K07C11.10 (BBSome-interacting protein 1): (Nematoda Life Stage, in situ reporter) PMID:15693946
- kin-29: (Nematoda Life Stage, in situ reporter) PMID:15840165; (Nematoda Life Stage, in situ reporter) PMID:11832225
- kqt-3: (Nematoda Life Stage, in situ reporter) PMID:15797864
- kvs-1: (Nematoda Life Stage, in situ reporter) PMID:12533541
- lgc-38: (Nematoda Life Stage, in situ reporter) PMID:27740909
- lgc-56: (Nematoda Life Stage, in situ reporter) PMID:34388373
- lin-11: (Nematoda Life Stage, in situ reporter) PMID:11546744; (L4 larva Ce, expression assay) PMID:32814896
- lin-41 (Protein lin-41): (Nematoda Life Stage, expression assay) PMID:35622497
- lite-1: (Nematoda Life Stage, in situ reporter) PMID:25640076
- maph-9: (Nematoda Life Stage, in situ reporter) PMID:15693946
- mapk-15: (Nematoda Life Stage, in situ reporter) PMID:28745435; (Nematoda Life Stage, in situ reporter) PMID:29301909
- mef-2: (Nematoda Life Stage, in situ reporter) PMID:17170704
- mir-124: (Nematoda Life Stage, in situ reporter) PMID:20176573
- mks-5: (Nematoda Life Stage, in situ reporter) PMID:21689635
- mps-1: (Nematoda Life Stage, in situ reporter) PMID:12533541
- nhr-79: (Nematoda Life Stage, in situ reporter) PMID:10545240
- nlp-15: (Nematoda Life Stage, in situ reporter) PMID:11717458
- nlp-3: (Nematoda Life Stage, in situ reporter) PMID:11717458; (Nematoda Life Stage, in situ reporter) PMID:30677018
- nphp-1: (Nematoda Life Stage, in situ reporter) PMID:15693946
- nphp-4: (Nematoda Life Stage, in situ reporter) PMID:15693946
- npr-1: (Nematoda Life Stage, in situ reporter) PMID:12410311
- npr-2: (Nematoda Life Stage, in situ reporter) PMID:25527285
- nsy-7: (Nematoda Life Stage, in situ reporter) PMID:19204119; (L4 larva Ce, in situ reporter) PMID:32814896
- ntr-1: (Nematoda Life Stage, in situ reporter) PMID:23112335; (Nematoda Life Stage, in situ reporter) PMID:23112336
- ntr-2: (Nematoda Life Stage, in situ reporter) PMID:23112335
- ocr-2: (Nematoda Life Stage, in situ reporter) PMID:15673683; (Nematoda Life Stage, in situ reporter) PMID:33378642; 1 more
- octr-1: (Nematoda Life Stage, in situ reporter) PMID:18057198
- odr-3: (Nematoda Life Stage, in situ reporter) PMID:9459442; (Nematoda Life Stage, immunohistochemistry) PMID:15342507; 1 more
- odr-4: (Nematoda Life Stage, in situ reporter) PMID:9590179; (Nematoda Life Stage, in situ reporter) PMID:24603482
- odr-8: (Nematoda Life Stage, in situ reporter) PMID:24603482
- osm-10: (Nematoda Life Stage, in situ reporter) PMID:33378642; (Nematoda Life Stage, in situ reporter) PMID:9874792; 1 more
- osm-3: (Nematoda Life Stage, in situ reporter) PMID:7714894
- osm-6: (Nematoda Life Stage, in situ reporter) PMID:9475731
- osm-9: (Nematoda Life Stage, in situ reporter) PMID:9334401
- peli-1: (Nematoda Life Stage, in situ reporter) PMID:21908398
- pkc-1 (Protein kinase C;Protein kinase C-like 1B): (Nematoda Life Stage, in situ reporter) PMID:15920475
- pnc-1: (Nematoda Life Stage, in situ reporter) PMID:24753121
- qui-1: (Nematoda Life Stage, in situ reporter) PMID:14988722; (Nematoda Life Stage, in situ reporter) PMID:26976437; 1 more
- R102.2: (Nematoda Life Stage, in situ reporter) PMID:15693946
- rgs-3: (Nematoda Life Stage, in situ reporter) PMID:17196529
- selt-1.1: (all stages Ce, in situ reporter) PMID:28347729
- ser-1 (G-protein coupled receptors family 1 profile domain-containing protein): (Nematoda Life Stage, in situ reporter) PMID:27151641
- ser-3 (G-protein coupled receptors family 1 profile domain-containing protein): (Nematoda Life Stage, in situ reporter) PMID:22124329
- ser-5: (Nematoda Life Stage, in situ reporter) PMID:19193891
- spp-9: (larva Ce, in situ reporter) PMID:32770079; (adult Ce, in situ reporter) PMID:32770079
- sra-25: (Nematoda Life Stage, in situ reporter) PMID:29293491
- sra-6: (Nematoda Life Stage, in situ reporter) PMID:33378642; (Nematoda Life Stage, in situ reporter) PMID:28143932; 2 more
- srab-11: (Nematoda Life Stage, in situ reporter) PMID:29293491
- srab-24: (Nematoda Life Stage, in situ reporter) PMID:29293491
- srab-7: (Nematoda Life Stage, in situ reporter) PMID:29293491
- srab-8: (Nematoda Life Stage, in situ reporter) PMID:29293491
- srab-9: (Nematoda Life Stage, in situ reporter) PMID:29293491
- srb-17: (Nematoda Life Stage, in situ reporter) PMID:29293491
- srb-6: (Nematoda Life Stage, in situ reporter) PMID:7585938; (Nematoda Life Stage, in situ reporter) PMID:33378642
- srd-10: (Nematoda Life Stage, in situ reporter) PMID:29293491
- srd-15: (Nematoda Life Stage, in situ reporter) PMID:29293491
- srd-16: (Nematoda Life Stage, in situ reporter) PMID:15620651
- sre-4: (Nematoda Life Stage, in situ reporter) PMID:29293491
- srg-25: (Nematoda Life Stage, in situ reporter) PMID:29293491
- srh-10: (Nematoda Life Stage, in situ reporter) PMID:24782565
- srh-15: (Nematoda Life Stage, in situ reporter) PMID:29293491; (Nematoda Life Stage, in situ reporter) PMID:33378642
- srh-18: (Nematoda Life Stage, in situ reporter) PMID:24782565
- srh-210: (Nematoda Life Stage, in situ reporter) PMID:29293491
- srh-211: (Nematoda Life Stage, in situ reporter) PMID:29293491
- srh-218: (Nematoda Life Stage, in situ reporter) PMID:29293491
- srh-28: (Nematoda Life Stage, in situ reporter) PMID:29293491
- srh-5: (Nematoda Life Stage, in situ reporter) PMID:29293491
- srh-56: (Nematoda Life Stage, in situ reporter) PMID:32315298
- srh-7 (Serpentine Receptor, class H): (Nematoda Life Stage, in situ reporter) PMID:29293491
- srh-74: (Nematoda Life Stage, in situ reporter) PMID:29293491
- srh-79: (Nematoda Life Stage, in situ reporter) PMID:33378642; (Nematoda Life Stage, in situ reporter) PMID:29293491
- sri-14: (Nematoda Life Stage, in situ reporter) PMID:24782565
- sri-21: (Nematoda Life Stage, in situ reporter) PMID:29293491
- sri-26 (Serpentine Receptor, class I): (Nematoda Life Stage, in situ reporter) PMID:29293491
- sri-5: (Nematoda Life Stage, in situ reporter) PMID:29293491
- srm-1: (Nematoda Life Stage, in situ reporter) PMID:29293491
- srm-2: (Nematoda Life Stage, in situ reporter) PMID:29293491
- srm-4: (Nematoda Life Stage, in situ reporter) PMID:29293491
- srm-5 (Serpentine Receptor, class M): (Nematoda Life Stage, in situ reporter) PMID:29293491
- srn-1: (Nematoda Life Stage, in situ reporter) PMID:29293491
- srsx-28: (Nematoda Life Stage, in situ reporter) PMID:29293491
- sru-12: (Nematoda Life Stage, in situ reporter) PMID:29293491
- sru-38: (Nematoda Life Stage, in situ reporter) PMID:15620651
- sru-8: (Nematoda Life Stage, in situ reporter) PMID:29293491
- srv-11: (Nematoda Life Stage, in situ reporter) PMID:24782565
- srv-21: (Nematoda Life Stage, in situ reporter) PMID:29293491
- srv-5: (Nematoda Life Stage, in situ reporter) PMID:29293491
- srx-105: (Nematoda Life Stage, in situ reporter) PMID:29293491; (Nematoda Life Stage, in situ reporter) PMID:33378642
- srx-47: (Nematoda Life Stage, in situ reporter) PMID:24782565
- srx-97: (Nematoda Life Stage, in situ reporter) PMID:33397797
- srxa-7: (Nematoda Life Stage, in situ reporter) PMID:29293491
- srz-1: (Nematoda Life Stage, in situ reporter) PMID:24782565; (Nematoda Life Stage, in situ reporter) PMID:29293491
- srz-27: (Nematoda Life Stage, in situ reporter) PMID:29293491
- srz-32: (Nematoda Life Stage, in situ reporter) PMID:29293491
- srz-45: (Nematoda Life Stage, in situ reporter) PMID:33378642; (Nematoda Life Stage, in situ reporter) PMID:29293491
- str-114 (Serpentine receptor class r-10): (Nematoda Life Stage, in situ reporter) PMID:29293491
- str-84: (Nematoda Life Stage, in situ reporter) PMID:29293491
- tax-6: (Nematoda Life Stage, in situ reporter) PMID:11879652
- tbb-4: (Nematoda Life Stage, in situ reporter) PMID:20421600
- tmc-1: (Nematoda Life Stage, in situ reporter) PMID:23364694
- trpa-1: (Nematoda Life Stage, in situ reporter) PMID:17450139
- ttx-7: (Nematoda Life Stage, in situ reporter) PMID:17158747
- tub-1 (Tubby protein homolog 1): (Nematoda Life Stage, in situ reporter) PMID:16054097
- tyra-2 (Tyramine receptor tyra-2): (Nematoda Life Stage, in situ reporter) PMID:15953361; (Nematoda Life Stage, in situ reporter) PMID:31320626
- ugt-56: (Nematoda Life Stage, in situ reporter) PMID:19875417
- unc-103: (Nematoda Life Stage, in situ reporter) PMID:16399684
- unc-42: (Nematoda Life Stage, expression assay) PMID:34165428; (L4 larva Ce, expression assay) PMID:32814896; 1 more
- unc-8: (Nematoda Life Stage, in situ reporter) PMID:9010209
- Y55D5A.1: (Nematoda Life Stage, in situ reporter) PMID:15693946
- zfh-2: (L4 larva Ce, expression assay) PMID:32814896
